detection of mechanical stimulus
Homo sapiens, miEAA, miRPathDB GO Biological process mature

microRNAs (1):
- hsa-miR-126-3p
